abnormal microglial cell physiology
Mus musculus (genes given as human orthologs), Harmonizome dataset MPO Gene-Phenotype Associations

any functional anomaly of the small, migratory, phagocytic, interstitial cells derived from myeloid progenitor cells and found in the parenchyma of the central nervous system; microglia are scavengers, engulfing dead cells and other debris, and in Alzheimer's disease, microglia are found associated with dying nerve cells and amyloid plaques (Mammalian Phenotype Ontology, MP_0003691)

Link: http://www.informatics.jax.org/searches/Phat.cgi?id=MP:0003691
Set type: phenotype
Association: gene-phenotype associations from phenotyping studies of knockout mice
Measurement: association by various assays depending on phenotype

Genes (34):
ADCYAP1, ATM, CCL13, CCL3L3, CCR2, CCR5, CD200, CD36, CLCN2, CLCN3, CX3CR1, DOCK3, EGR1, GRN, IDUA, IFNB1, IL6, LEP, LYN, MAN2C1, NEIL3, NPC1, PARP1, PLAT, PLG,
PPT1, PSAP, PTGER2, PTPN6, SARM1, TICAM1, TLR2, TLR4, VPS54
